Bronchial dysplasia
Homo sapiens, DisGeNET, all sources

UMLS: C1112356
Class: Disease or Syndrome

Score below 0.1, mostly text-mined (8):
- DSG3 (desmoglein 3)
- EGFR (epidermal growth factor receptor)
- ERBB2 (erb-b2 receptor tyrosine kinase 2)
- MCM2 (minichromosome maintenance complex component 2)
- RARB (retinoic acid receptor beta)
- SOX2 (SRY-box transcription factor 2)
- TP53 (tumor protein p53)
- MIR34C (microRNA 34c)
